Absent Toenail
Homo sapiens, Harmonizome dataset DisGeNET Gene-Phenotype Associations

Congenital absence of the toenail. (Human Phenotype Ontology, HP_0001802)

Link: https://www.disgenet.org/browser/0/1/0/C1844555
Set type: phenotype
Association: gene-phenotype associations curated from genetic association studies
Measurement: genetic association by data aggregation from genome-wide association and other genetic association studies

Genes (11):
APC, ATP6V1B2, BCR, COL7A1, CRKL, LBR, LRP4, MAPK1, MMP1, PORCN, WNT7A
